# cellular response to cycloheximide

Organism: Gallus gallus
Source: Gene Ontology annotations
Aspect: biological process
Evidence codes: IDA direct assay

Any process that results in a change in state or activity of a cell (in terms of movement, secretion, enzyme production, gene expression, etc.) as a result of a cycloheximide stimulus. Cycloheximide (actidione) is an antibiotic produced by some Streptomyces species which interferes with protein synthesis in eukaryotes.

Genes annotated directly (1):
- TAS2R7 (taste receptor, type 2, member 7): involved in, IDA PMID:25180257

Identifier: GO:0071409
Synonyms: cellular response to actidione
Parent terms: is a response to cycloheximide; is a cellular response to alcohol; is a cellular response to ketone; is a cellular response to nitrogen compound
